GO term: limb epidermis development
Species: Macaca mulatta
Database: Gene Ontology annotations
Description: The process whose specific outcome is the progression of the epidermis of the limb over time, from its formation to the mature structure. The limb epidermis is the outer epithelial layer of the limb, it is a complex stratified squamous epithelium.
Identifier: GO:0060887
Parent terms: is a skin epidermis development; part of limb development
Aspect: biological process
Evidence codes: IEA electronic annotation

Genes annotated directly (1):
- KDF1 (keratinocyte differentiation factor 1): involved in, IEA
